# NKX2-4 (NK2 homeobox 4)

Organism: Homo sapiens
Source: ChEA3 tissue library, osteoblast
Content: genes co-expressed with the factor in samples of this tissue

Co-expressed genes (300):
HOXB8, AVPR2, NGFR, SOX21, HOXB6, L1CAM, MYL1, TAC3, ADGRA1, MEPE, RP1-302G2.5, HOXB5, MYL2, IRS4, GABRA3, CYP4F32P, MAGEB2, RP11-408E5.4, AC006548.26, AC073464.11, AP000362.1, CASP1P1, CH17-60O17.1, CH17-60O17.4, CTD-2272G21.1,
CTD-2526L21.2, CTD-2587H24.4, CTD-2651B20.2, DUX4L10, DUX4L11, DUX4L14, DUX4L15, ENSAP3, FAM8A3P, FGFR1OP2P1, GKN3P, HBZ, HMGB1P29, IGHV3-42, IGHV3-79, IGLV3-29, IGLV7-46, KRTAP8-2P, MGAT2P1, MRPL50P1, MTCO2P4, MYCLP2, NCOR1P3, OR8S21P, PPP1R26P3,
PPP1R2P5, RP1-66C13.4, RP11-1149M3.2, RP11-130N24.2, RP11-16F15.4, RP11-179A10.3, RP11-197B12.1, RP11-294C11.11, RP11-294C11.3, RP11-300I6.5, RP11-366M4.14, RP11-432M8.19, RP11-544M22.3, RP11-636N17.1, RP11-983G14.2, RP4-607J2.1, RPP40P2, SSR1P2, TRBV12-2, TRIM43CP, TRIM51BP, UGT1A5, UNCX, USP17L12, USP17L21,
VDAC1P12, VN1R91P, GAGE12C, GAGE12D, LA16C-349E11.1, RPL7P3, SHD, MYOD1, VGLL2, WT1, GATA5, RP6-24A23.6, MYF5, HOXB9, OR10R3P, POU4F1, PAX7, GPR179, F13A1, KCNH2, RP11-320N7.1, TNNI1, RAPSN, ELAVL2, C6orf15,
AC006022.4, AF238380.8, FAM166AP1, FGF4, FIGLA, IL6RP1, MS4A13, OR7E83P, RP11-230C9.1, RP5-1100H13.3, RP5-831C21.1, SPIC, TRIM49D1, YY1P1, ACTC1, MYH7, CHRND, MYMK, NCAPGP2, XAGE1A, LBX1, MSTN, ASB5, BECN2, UTF1,
NPY5R, FLT4, NKX2-1, ALPK3, BPIFA1, SMYD1, MYOG, CIR1P2, OR2W3, CDH15, FNDC5, SBK2, MYBPC1, DUSP9, MAGEB6, PAGE2, SOX8, NOP56P2, CHRNA1, CDX2, WNT3A, PRRT4, BEND4, PRAME, KCNQ2,
EPHA7, HOXB3, CKM, LHX6, SFRP5, MNX1, KLHL41, TNNT2, MYL11, UTS2R, CAMKV, SGCA, CAV3, MYO18B, ACTA1, FITM1, MMP9, NRAP, CT45A10, RP11-775A1.2, FOXD3, HS3ST5, RP11-723C11.2, KLK8, DUSP13B,
TNFRSF13C, SAGE1, GZMB, XIRP2, PRR35, SP9, ARPP21, NNAT, IGFBPL1, DUX4L13, GH2, IGHVII-65-1, MB, HMX1, NES, MAPK15, OR2T8, CBFA2T3, TCF15, AMH, MGAT5B, TNNC1, MYBPH, ACTB, JPH1,
GALNT13, GATA4, FGFR4, RASGRF1, MAGEA2, KLHL40, MAGEA1, PAGE5, CHRNG, MYO3A, TP73, PITX3, LAD1, FXYD6, GATM, ELMOD1, HOOK1, MYF6, TRIM58, VASH2, ARHGAP4, OLIG2, MEGF10, NKX3-2, MUSK,
EN2, RP11-551L14.8, RBFOX1, AC079987.2, RP13-26D14.2, TRGV2, FAM163B, PRF1, CHRNA4, MAGEA4, ILF3, HOXB4, BMP7, GABRQ, PRDM13, WNK2, LYPD6, CHRNB1, LRRC17, TNNT3, MPO, LTK, SFTA3, RP1-85D24.1, NKAIN4,
DLL1, MYCL, MATK, VSIG2, COX6A2, PIK3AP1, DOK7, MEIOB, TIE1, LHX1, TBX20, CYP4F22, KCNJ4, SMPX, QRFPR, HAND1, LIN28B, GBX1, CA2, TMEM229A, IGKV1OR-2, FOLR1, GPC2, NKX1-2, RP11-415I12.2,
FRMPD1, ACTN2, COL2A1, BHLHE23, CARD18, GRPEL2P3, IGHV7-81, IGLC3, NUP210P1, OR2AT2P, OR7E163P, RP11-169D4.4, RP11-273P3.1, RP11-63E5.1, RPL23AP28, CRPP1, RP11-641A6.8, SCGB1C1, TRDV2, TRIM55, SOWAHA, HBB, ARHGAP40, LMNB1, HOXB7
